# central precocious puberty 1

Organism: Xenopus tropicalis
Source: Alliance of Genome Resources disease annotations
Evidence codes: IEA electronic annotation

A central precocious puberty that has material basis in heterozygous mutation in the KISS1R gene on chromosome 19p13.

Associated genes (2):
- kissr2 (G protein-coupled receptor 54): implicated via orthology, IEA based on KISS1R (Hsa)
- kiss1r (KISS1 receptor): implicated via orthology, IEA based on KISS1R (Hsa)

Identifier: DOID:0112310
Synonyms: CPPB1
Parent terms: is a autosomal dominant disease; is a central precocious puberty
